Organism: Mus musculus
Source: Gene Ontology annotations
Aspect: biological process
Evidence codes: IGI genetic interaction; IMP mutant phenotype

Genes annotated directly (28):
- Prickle1 (prickle planar cell polarity protein 1): involved in, IMP PMID:23913870
- Hotair (HOX transcript antisense RNA (non-protein coding)): acts upstream of or within, IMP PMID:25909911 | involved in, IMP PMID:25909911
- Med12 (mediator complex subunit 12): acts upstream of or within, IMP PMID:20589884
- Sfrp5 (secreted frizzled-related sequence protein 5): acts upstream of or within, IGI with Sfrp2 PMID:16700072
- Palb2 (partner and localizer of BRCA2): acts upstream of or within, IMP PMID:20484223
- Ift54 (intraflagellar transport 54): acts upstream of or within, IMP PMID:21945076
- Sfrp2 (secreted frizzled-related protein 2): acts upstream of or within, IMP PMID:18729207
- Tmed2 (transmembrane p24 trafficking protein 2): acts upstream of or within, IMP PMID:20178780
- Wnt3a (WNT family member 3A): acts upstream of or within, IMP PMID:8299937
- Dchs1 (dachsous cadherin related 1): acts upstream of or within, IMP PMID:21303848
- Fgf3 (fibroblast growth factor 3): acts upstream of or within, IMP PMID:14623822
- Npr2 (natriuretic peptide receptor 2): involved in, IMP PMID:17728275
- Fzd3 (frizzled class receptor 3): acts upstream of or within, IMP PMID:21746835
- Ripply2 (ripply transcriptional repressor 2): acts upstream of or within, IMP PMID:17531978
- Tcf15 (transcription factor 15): acts upstream of or within, IMP PMID:8955271
- Axin1 (axin 1): acts upstream of or within, IMP PMID:12601169
- Sp5 (trans-acting transcription factor 5): acts upstream of or within, IGI with T PMID:11071760
- Scrib (scribbled planar cell polarity): acts upstream of or within, IGI with Vangl2 (occurs in tail) PMID:21515572; IMP (occurs in tail) PMID:21515572
- Vangl2 (VANGL planar cell polarity 2): acts upstream of or within, IMP PMID:21761479
- Lrp6 (low density lipoprotein receptor-related protein 6): acts upstream of or within, IMP (results in morphogenesis of tail) PMID:19653321; IGI with Wnt5a (results in morphogenesis of tail) PMID:19795512; IMP (results in morphogenesis of tail) PMID:19795512
- Fgfr3 (fibroblast growth factor receptor 3): involved in, IMP PMID:20582225
- Epha2 (Eph receptor A2): acts upstream of or within, IMP PMID:11287184
- Wnt5a (WNT family member 5A): acts upstream of or within, IGI with Lrp6 PMID:19795512; IMP PMID:19795512
- Hes7 (hes family bHLH transcription factor 7): acts upstream of or within, IMP PMID:11641270
- T (brachyury, T-box transcription factor T): acts upstream of or within, IGI with Sp5 PMID:11071760; IMP PMID:20350929; IMP PMID:7720590; IMP PMID:8293872; 1 more
- Trp63 (transformation related protein 63): acts upstream of or within, IMP PMID:12368184
- Akp3 (alkaline phosphatase 3, intestine, not Mn requiring): acts upstream of or within, IMP PMID:1682057
- Chst11 (carbohydrate sulfotransferase 11): acts upstream of or within, IMP PMID:16079159

GO term: post-anal tail morphogenesis
The process in which a post-anal tail is generated and organized. A post-anal tail is a muscular region of the body that extends posterior to the anus. The post-anal tail may aid locomotion and balance.
Identifier: GO:0036342
Parent terms: is a anatomical structure morphogenesis
